Set: Primary Hiv Infection
Species: Homo sapiens
Database: Harmonizome dataset DisGeNET Gene-Disease Associations
Link: https://www.disgenet.org/browser/0/1/0/C1142553
Set type: disease
Association: gene-disease associations curated from genetic association studies
Measurement: genetic association by data aggregation from genome-wide association and other genetic association studies

Genes (36):
AGRP, ARTN, CCR5, CD14, CD274, CD9, CHP1, CSF2, CXCL11, CXCR4, ENPEP, FCGR2A, FCGR2B, FCGR2C, GZMK, HAVCR2, HMOX1, HP, IFNA1, IFNA13, IL15, IL1RN, IL2RA, IL6ST, IL7R,
IRF1, ISG20, KIR3DS1, KLRC1, KLRC2, LRPPRC, NRSN1, TIA1, TMED2, TNF, TPPP
